Organism: Rattus norvegicus
Source: Alliance of Genome Resources disease annotations
Evidence codes: IEA electronic annotation

Associated genes (1):
- Large1 (LARGE xylosyl- and glucuronyltransferase 1): implicated via orthology, IEA based on LARGE1 (Hsa), Large1 (Mmu)

Disease: muscular dystrophy-dystroglycanopathy type B6
A congenital muscular dystrophy characterized by autosomal recessive inheritance of muscular dystrophy with mental retardation and structural brain abnormalities that has material basis in homozygous or compound heterozygous mutation in the LARGE gene on chromosome 22q12.
Identifier: DOID:0110637
Synonyms: congenital muscular dystrophy-dystroglycanopathy with impaired intellectual development, type B6; congenital muscular dystrophy-dystroglycanopathy with mental retardation, type B6; congenital muscular dystrophy, LARGE-related; congenital muscular dystrophy, type 1D; MDC1D; MDDGB6
Parent terms: is a autosomal recessive disease; is a muscular dystrophy-dystroglycanopathy type B; is a intellectual disability
